Partial development of the penile shaft
Homo sapiens, Human Phenotype Ontology gene annotations

A congenital condition of the external male genitalia in which the shaft of the penis fails to fully develop.

Identifier: HP:0008708
Parent terms: is a Abnormal penis morphology

Genes with this phenotype in their diseases (1):
- TSPYL1 (TSPY like 1): sudden infant death-dysgenesis of the testes syndrome (OMIM:608800)
